# membrane attack complex

Organism: Canis lupus familiaris
Source: Gene Ontology annotations
Aspect: cellular component
Evidence codes: IBA biological aspect of ancestor; IEA electronic annotation

A protein complex produced by sequentially activated components of the complement cascade inserted into a target cell membrane and forming a pore leading to cell lysis via ion and water flow.

Genes annotated directly (2):
- C5 (complement C5): part of, IEA
- C6 (complement C6): part of, IEA

Genes annotated directly: part of, IEA; IBA (5):
C7, C8A, C8B, C8G, C9

Identifier: GO:0005579
Synonyms: MAC; TCC; terminal complement complex
Parent terms: is a pore complex; is a plasma membrane protein complex
